# Abnormal branching pattern of the aortic arch

Organism: Homo sapiens
Source: Human Phenotype Ontology gene annotations

A deviance from the norm of the origin or course of the right brachiocephalic artery, the left common carotid artery, the left subclavian artery or the proximal vertebral arteries.

Genes with this phenotype in their diseases (1):
- IPO8 (importin 8): VISS syndrome (OMIM:619472, 1/9)

Further genes annotated to more specific terms (35):
ACVR2B CFAP53 CHD7 CIROP CLXN CREBBP CRELD1 DGCR2 DGCR6 DGCR8 DNAH1 DNAH9 EMILIN1 EP300 ESS2 FLT4 GBA1 GDF1 IFT56 MED16 MMP21 PIK3R2 PKD1L1 PLD1 PLXND1
SF3B2 SRSF1 STRA6 TBCK TBX1 TELO2 TMEM260 WDR26 WT1 ZMYM3

Identifier: HP:0011587
Parent terms: is a Abnormal aortic arch morphology
Child terms with annotated genes: Vascular ring (4); Common origin of the right brachiocephalic artery and left common carotid artery (1); Double aortic arch (9); Right aortic arch (27); Abnormal branching pattern of left aortic arch (3)
